SNORA28 (Homo sapiens): relations recorded in curated interaction databases

SNORA28 interacts with RNA5S17 (IntAct) [PMID 27184079].